triglyceride transfer activity
Canis lupus familiaris, Gene Ontology annotations

Directly binding to a triglyceride and delivering it either to an acceptor molecule or to a specific location.

Identifier: GO:0140344
Synonyms: triglyceride carrier activity
Parent terms: is a lipid transfer activity
Aspect: molecular function
Evidence codes: IEA electronic annotation

Genes annotated directly (1):
- MTTP (microsomal triglyceride transfer protein): enables, IEA
